cellular response to peptidoglycan (GO:0071224)
Homo sapiens, miEAA, GO Annotations indirect mature

microRNAs (41):
- hsa-miR-1236-3p
- hsa-miR-124-3p
- hsa-miR-1261
- hsa-miR-1303
- hsa-miR-186-5p
- hsa-miR-30e-5p
- hsa-miR-3125
- hsa-miR-3134
- hsa-miR-3154
- hsa-miR-3160-3p
- hsa-miR-3161
- hsa-miR-3162-3p
- hsa-miR-320a-3p
- hsa-miR-324-5p
- hsa-miR-373-3p
- hsa-miR-3916
- hsa-miR-3919
- hsa-miR-4300
- hsa-miR-4436a
- hsa-miR-4534
- hsa-miR-4797-5p
- hsa-miR-5000-3p
- hsa-miR-5591-5p
- hsa-miR-591
- hsa-miR-599
- hsa-miR-6077
- hsa-miR-642b-5p
- hsa-miR-6512-3p
- hsa-miR-6720-5p
- hsa-miR-6726-5p
- hsa-miR-6770-5p
- hsa-miR-6849-3p
- hsa-miR-6859-5p
- hsa-miR-6866-5p
- hsa-miR-6883-3p
- hsa-miR-7-5p
- hsa-miR-7515
- hsa-miR-8082
- hsa-miR-877-5p
- hsa-miR-920
- hsa-miR-96-5p
